Organism: Homo sapiens
Source: miEAA, GO Annotations indirect mature

microRNAs (144):
hsa-miR-3681-3p, hsa-miR-548i, hsa-miR-4434, hsa-miR-1227-3p, hsa-miR-30c-1-3p, hsa-miR-17-5p, hsa-miR-2467-5p, hsa-miR-3915, hsa-miR-3689c, hsa-miR-5591-3p, hsa-miR-302a-5p, hsa-miR-6884-5p, hsa-miR-548as-5p, hsa-miR-548y, hsa-miR-455-3p, hsa-miR-28-5p, hsa-miR-3130-5p, hsa-miR-6840-3p, hsa-miR-548ab, hsa-miR-375-3p, hsa-miR-192-5p, hsa-miR-4320, hsa-miR-484, hsa-miR-548ak, hsa-miR-548o-5p,
hsa-miR-1-3p, hsa-miR-942-5p, hsa-miR-1197, hsa-miR-4680-3p, hsa-miR-6788-5p, hsa-miR-4531, hsa-miR-1253, hsa-miR-3617-5p, hsa-miR-548bb-5p, hsa-miR-4482-5p, hsa-miR-548am-5p, hsa-miR-3689a-3p, hsa-miR-548h-5p, hsa-miR-346, hsa-miR-548au-5p, hsa-miR-5004-3p, hsa-miR-548d-5p, hsa-miR-151a-3p, hsa-miR-4316, hsa-miR-149-3p, hsa-miR-642b-3p, hsa-miR-571, hsa-miR-615-3p, hsa-miR-4516, hsa-miR-641,
hsa-miR-3188, hsa-miR-548ay-5p, hsa-miR-590-3p, hsa-miR-8054, hsa-miR-548j-5p, hsa-miR-30d-5p, hsa-miR-7106-5p, hsa-miR-8087, hsa-miR-320a-3p, hsa-miR-6780a-5p, hsa-miR-548av-5p, hsa-miR-1273h-5p, hsa-miR-4751, hsa-miR-6875-3p, hsa-miR-548w, hsa-miR-4259, hsa-miR-548ar-5p, hsa-miR-27a-3p, hsa-miR-24-3p, hsa-miR-558, hsa-miR-30b-3p, hsa-miR-642a-3p, hsa-miR-6730-3p, hsa-miR-7-5p, hsa-miR-548a-5p,
hsa-miR-6858-5p, hsa-miR-30c-2-3p, hsa-miR-548l, hsa-miR-1295b-5p, hsa-let-7a-3p, hsa-miR-548b-5p, hsa-miR-6515-3p, hsa-miR-26b-5p, hsa-miR-6785-5p, hsa-miR-887-5p, hsa-miR-628-5p, hsa-miR-10b-5p, hsa-miR-342-3p, hsa-miR-27b-3p, hsa-miR-548aq-5p, hsa-miR-548ap-5p, hsa-miR-4778-3p, hsa-miR-186-5p, hsa-miR-6809-3p, hsa-miR-128-3p, hsa-miR-548k, hsa-miR-548ad-5p, hsa-miR-4487, hsa-miR-125b-5p, hsa-miR-183-3p,
hsa-miR-548ae-5p, hsa-miR-5580-3p, hsa-let-7a-5p, hsa-miR-30a-5p, hsa-miR-1236-3p, hsa-miR-32-5p, hsa-miR-1229-3p, hsa-miR-7855-5p, hsa-miR-6883-5p, hsa-miR-4753-3p, hsa-miR-4425, hsa-miR-30c-5p, hsa-miR-30b-5p, hsa-miR-3160-3p, hsa-miR-4689, hsa-miR-19b-3p, hsa-miR-4659b-3p, hsa-miR-27b-5p, hsa-miR-559, hsa-miR-1912-3p, hsa-miR-4659a-3p, hsa-miR-766-5p, hsa-miR-485-5p, hsa-miR-548c-5p, hsa-miR-320b,
hsa-miR-216a-3p, hsa-miR-3689b-3p, hsa-miR-6516-5p, hsa-miR-130b-3p, hsa-miR-30e-5p, hsa-miR-6779-5p, hsa-miR-526b-5p, hsa-miR-5004-5p, hsa-miR-5588-3p, hsa-miR-4709-3p, hsa-miR-1224-5p, hsa-miR-3975, hsa-miR-4710, hsa-miR-4252, hsa-miR-34a-5p, hsa-miR-4728-5p, hsa-miR-5703, hsa-miR-6799-5p, hsa-miR-6499-3p

microRNA set: peptidyl-lysine dimethylation (GO:0018027)
